Organism: Homo sapiens
Source: MSigDB 2026.2.Hs, GO biological process

Members (102):
ZC3H12A, CXCL9, FOXC1, ACKR1, CCR1, CCL5, RBM15, CXCR4, CCL8, DUSP1, EDN1, XCR1, RIPOR1, JAK2, CXCL12, ARRB2, GPR75, MIR20A, STK39, CCL11, PTK2B, CCL22, SLC12A2, RHOA, ACKR5,
CXCL6, LYN, CCL3, ACKR3, CX3CL1, CCL2, XCL1, OXSR1, CXCR6, CCL26, ACKR4, CXCR3, ACKR2, CCR7, MIR101-1, CCL14, ENTREP1, CXCR5, CCL4L2, CCL15, CCL3L3, THPO, RIPOR2, CMKLR1, MPL,
CCL16, SH2B3, CCR9, CIB1, CXCL13, GNAI1, CXCL10, CCR2, CCR10, MRGPRX2, CXCR1, CCL7, STAT5A, CXCL11, GPR25, MRGPRX1, CXCL17, CCRL2, CCL18, WBP1L, CCR3, LRCH1, WNK1, CCL23, CCL21,
CCR5, MAPK1, GPR35, SLIT2, MAS1, XCL2, CX3CR1, DOCK8, CCL4, ROBO1, CCL24, CCL25, CCL1, RNF113A, SLIT3, TREM2, CXCR2, CCR8, TFF2, HIF1A, PADI2, GPR17, CCL19, CCL13, TTC1,
CCR6, CCR4

Gene set: GOBP_RESPONSE_TO_CHEMOKINE
response to chemokine
Exact source: GO:1990868
